Thomomys monticola: curated Gene Ontology annotations
Source: UniProt-GOA
Evidence codes: ISS sequence or structural similarity

mitochondrial inner membrane (cellular component, GO:0005743)
- MT-CYB (Cytochrome b): located in, ISS
